Phenotype: abnormal follicular B cell physiology
Species: Mus musculus
Database: Mouse Genome Informatics, Mammalian Phenotype annotations of single-gene genotypes
Description: abnormal function of a resting mature B cell with distinct phenotypic characteristics (CD23-positive, CD21-positive) found typically in the B cell follicle region of the spleen
Identifier: MP:0008191
Parent terms: is a abnormal B cell physiology

Genes whose perturbation gives this phenotype (5):
- Zfp318 (zinc finger protein 318): Zfp318<m1Anu>/Zfp318<m1Anu> PMID:24616512
- Ptprc (protein tyrosine phosphatase receptor type C): Ptprc<tm1Weis>/Ptprc<tm1Weis> PMID:19299707
- Dock10 (dedicator of cytokinesis 10): Dock10<tm1a(EUCOMM)Hmgu>/Dock10<tm1a(EUCOMM)Hmgu> PMID:27502165
- Nedd9 (neural precursor cell expressed, developmentally down-regulated gene 9): Nedd9<tm1Miku>/Nedd9<tm1Miku> PMID:16148091
- Gpr183 (G protein-coupled receptor 183): Gpr183<tm1.1Cys>/Gpr183<tm1.1Cys> PMID:19597478
